Relations of Homo sapiens NTRK1 in MSigDB transcription factor motif sets, through Pathway Commons

NTRK1 has its expression controlled by ATP12A; CEBPA; CUX1; GCM1; HLF; MEIS1; PAX2; PTF1A; RFX1; SP1; TFDP1; TP53; VDR; VSX1.